Organism: Homo sapiens
Source: Harmonizome dataset GO Biological Process Annotations 2023
Set type: biological process
Association: gene-biological process associations from curated gene annotations
Measurement: association by literature curation

Genes (20):
KRT10, PKD2, HSD17B8, ZNF746, CBR4, GRIN2B, GRIN1, FARSB, CPSF7, NUDT21, TMEM120A, ZNF777, MAT2A, PKD1, CPSF6, FARSA, KRT1, KCNC2, CALHM3, TMEM120B

Gene list: protein heterooligomerization
The process of creating protein oligomers, compounds composed of a small number, usually between three and ten, of component monomers that are not all identical. Oligomers may be formed by the polymerization of a number of monomers or the depolymerization of a large protein polymer. (Gene Ontology, GO_0051291)
Link: http://amigo.geneontology.org/amigo/term/GO_0051291
